3'-5' DNA/RNA helicase activity
Xenopus tropicalis, Gene Ontology annotations

Unwinding of a DNA/RNA duplex in the 3' to 5' direction, driven by ATP hydrolysis.

Identifier: GO:0033679
Synonyms: 3' to 5' DNA/RNA helicase activity; ATP-dependent 3' to 5' DNA/RNA helicase activity; ATP-dependent 3'-5' DNA/RNA helicase activity
Parent terms: is a DNA/RNA helicase activity
Aspect: molecular function
Evidence codes: IEA electronic annotation

Genes annotated directly (1):
- dhx9 (DEAH-box helicase 9): enables, IEA
